# regulation of protein tyrosine kinase activity

Organism: Bos taurus
Source: Gene Ontology annotations
Aspect: biological process
Evidence codes: ISS sequence or structural similarity

Any process that modulates the rate, frequency, or extent of protein tyrosine kinase activity.

Genes annotated directly (1):
- RAP2C (RAP2C, member of RAS oncogene family): involved in, ISS

Further genes annotated to more specific terms (3):
- SOCS4 (suppressor of cytokine signaling 4)
- SOCS5 (suppressor of cytokine signaling 5)
- ZGPAT (zinc finger CCCH-type and G-patch domain containing)

Identifier: GO:0061097
Parent terms: is a regulation of protein kinase activity; is a regulation of peptidyl-tyrosine phosphorylation
Child terms with annotated genes: negative regulation of protein tyrosine kinase activity (3)
